# presumptive midbrain

Organism: Danio rerio
Source: FishEnrichr library Anatomy GeneRIF Predicted zscore
Set type: genes predicted for the term from their co-expression with genes already linked to it

Genes (42):
her12 fgfr2 sox2 col4a5 nr2f1a dmbx1a cdh2 crabp2a notch3 col4a6 tfap2a nrarpa bhlhe22 ascl1b frem1b neurog1 gli1 sox9a yap1 boc lamb1a dld gli2b pcdh18b gli2a
arxa epha4a cdon pou3f2b otx2b isl2a wls gbx2 six3b tbx2b vsx2 dla gpc4 smo mdka wnt5b ptch2
